GJB5 (Homo sapiens): relations recorded in curated interaction databases

GJB5 interacts with ALB (BioGRID) [PMID 33961781]; APOL2 (IntAct/BioGRID) [PMID 32296183]; APOL3 (IntAct/BioGRID) [PMID 32296183]; AQP1 (IntAct/BioGRID) [PMID 32296183]; AZGP1 (BioGRID) [PMID 33961781]; BPIFB1 (BioGRID) [PMID 33961781]; C1GALT1 (BioGRID) [PMID 32296183]; C4orf3 (IntAct/BioGRID) [PMID 32296183]; CLTC (BioGRID) [PMID 25388970]; CLU (BioGRID) [PMID 33961781]; COMT (IntAct/BioGRID) [PMID 32296183]; CP (BioGRID) [PMID 33961781]; CST4 (BioGRID) [PMID 33961781]; CTXN3 (IntAct/BioGRID) [PMID 32296183]; CYB5B (IntAct/BioGRID) [PMID 32296183]; DMBT1 (BioGRID) [PMID 33961781]; ERG28 (IntAct/BioGRID) [PMID 32296183]; FAM3C (IntAct/BioGRID) [PMID 32296183]; GSK3B (IntAct/BioGRID) [PMID 21900206]; IGFBP5 (IntAct/BioGRID) [PMID 32296183]; IGHM (BioGRID) [PMID 33961781]; IGLC2 (BioGRID) [PMID 33961781]; IGLL5 (BioGRID) [PMID 33961781]; JAGN1 (IntAct/BioGRID) [PMID 32296183]; JCHAIN (BioGRID) [PMID 33961781].
GJB5 interacts with LACRT (BioGRID) [PMID 33961781]; LCN1 (BioGRID) [PMID 33961781]; LCN2 (BioGRID) [PMID 33961781]; LMNA (BioGRID) [PMID 24623722]; LPAR3 (IntAct/BioGRID) [PMID 32296183]; LRP10 (IntAct/BioGRID) [PMID 32296183]; LTF (BioGRID) [PMID 33961781]; LYZ (BioGRID) [PMID 33961781]; MED1 (IntAct/BioGRID) [PMID 21988832]; MIP (IntAct/BioGRID) [PMID 32296183]; MS4A13 (IntAct/BioGRID) [PMID 32296183]; MYL2 (IntAct/BioGRID) [PMID 21988832]; NAPB (IntAct/BioGRID) [PMID 32296183]; PCGF2 (IntAct/BioGRID) [PMID 21988832]; PGAP2 (IntAct/BioGRID) [PMID 32296183]; PIGR (BioGRID) [PMID 33961781]; PLPP4 (IntAct/BioGRID) [PMID 32296183]; PLPP6 (IntAct/BioGRID) [PMID 32296183]; PNLIPRP1 (IntAct/BioGRID) [PMID 32296183]; PPIA (BioGRID) [PMID 33961781]; PPIB (BioGRID) [PMID 33961781]; PPP2R5C (BioGRID) [PMID 33961781]; PRR4 (BioGRID) [PMID 33961781]; RARRES1 (BioGRID) [PMID 33961781]; RPRM (IntAct/BioGRID) [PMID 32296183].
GJB5 interacts with RTP2 (IntAct/BioGRID) [PMID 32296183]; SCGB1D1 (BioGRID) [PMID 33961781]; SCGB2A1 (BioGRID) [PMID 33961781]; SEC22A (IntAct/BioGRID) [PMID 32296183]; SEC22B (IntAct/BioGRID) [PMID 32296183]; SERP1 (IntAct/BioGRID) [PMID 32296183]; SERPINA1 (BioGRID) [PMID 33961781]; SERPINA3 (BioGRID) [PMID 33961781]; SLC30A2 (IntAct/BioGRID) [PMID 32296183]; SLC38A7 (IntAct/BioGRID) [PMID 32296183]; SLC41A1 (IntAct/BioGRID) [PMID 32296183]; SLC41A2 (IntAct/BioGRID) [PMID 32296183]; SMIM1 (IntAct/BioGRID) [PMID 32296183]; TF (BioGRID) [PMID 33961781]; TM4SF4 (IntAct/BioGRID) [PMID 32296183]; TMEM128 (IntAct/BioGRID) [PMID 32296183]; TMEM60 (IntAct/BioGRID) [PMID 32296183]; TMEM86A (IntAct/BioGRID) [PMID 32296183]; TMEM97 (IntAct/BioGRID) [PMID 32296183]; TRIM2 (IntAct/BioGRID) [PMID 21988832]; TSPO2 (IntAct/BioGRID) [PMID 32296183]; VSTM1 (IntAct/BioGRID) [PMID 32296183].